Organism: Homo sapiens
Source: Enrichr library Virus-Host PPI P-HIPSTer 2020
Set type: human proteins that interact, or are predicted to interact, with a virus or viral protein
Resource: http://phipster.org/

Genes (53):
- ARHGEF11 (Rho guanine nucleotide exchange factor 11)
- ARRB2 (arrestin beta 2)
- ATM (ATM serine/threonine kinase)
- ATXN3 (ataxin 3)
- B2M (beta-2-microglobulin)
- BAG3 (BAG cochaperone 3)
- BRCA1 (BRCA1 DNA repair associated)
- CD8A (CD8 subunit alpha)
- CNTN2 (contactin 2)
- DIAPH1 (diaphanous related formin 1)
- DTX3 (deltex E3 ubiquitin ligase 3)
- EGFR (epidermal growth factor receptor)
- ELAVL1 (ELAV like RNA binding protein 1)
- ENAH (ENAH actin regulator)
- EPHA4 (EPH receptor A4)
- EPS15 (epidermal growth factor receptor pathway substrate 15)
- ESR1 (estrogen receptor 1)
- EVL (Enah/Vasp-like)
- EZR (ezrin)
- FASLG (Fas ligand)
- FBXO11 (F-box protein 11)
- FLT1 (fms related receptor tyrosine kinase 1)
- FMNL1 (formin like 1)
- FN1 (fibronectin 1)
- GRB2 (growth factor receptor bound protein 2)
- HGS (hepatocyte growth factor-regulated tyrosine kinase substrate)
- HLA-DMA (major histocompatibility complex, class II, DM alpha)
- ITGA4 (integrin subunit alpha 4)
- ITGB4 (integrin subunit beta 4)
- KIR3DS1 (killer cell immunoglobulin like receptor, three Ig domains and short cytoplasmic tail 1)
- LILRB1 (leukocyte immunoglobulin like receptor B1)
- LILRB2 (leukocyte immunoglobulin like receptor B2)
- MAP3K1 (mitogen-activated protein kinase kinase kinase 1)
- MEX3C (mex-3 RNA binding family member C)
- MYH9 (myosin heavy chain 9)
- NTRK1 (neurotrophic receptor tyrosine kinase 1)
- PDE4D (phosphodiesterase 4D)
- PFAS (phosphoribosylformylglycinamidine synthase)
- PSMD4 (proteasome 26S subunit ubiquitin receptor, non-ATPase 4)
- PTPRB (protein tyrosine phosphatase receptor type B)
- RAD23B (RAD23 nucleotide excision repair protein B)
- SMAD3 (SMAD family member 3)
- SRC (SRC proto-oncogene, non-receptor tyrosine kinase)
- SRPK2 (SRSF protein kinase 2)
- STAT1 (signal transducer and activator of transcription 1)
- STAT3 (signal transducer and activator of transcription 3)
- TP53 (tumor protein p53)
- TTN (titin)
- UBC (ubiquitin C)
- UIMC1 (ubiquitin interaction motif containing 1)
- VARS1 (valyl-tRNA synthetase 1)
- VCAM1 (vascular cell adhesion molecule 1)
- WASF1 (WASP family member 1)

Set: Yaba-like disease virus 128L protein (gene: 128L)
